Organism: Homo sapiens
Source: Enrichr library Virus-Host PPI P-HIPSTer 2020
Set type: human proteins that interact, or are predicted to interact, with a virus or viral protein
Resource: http://phipster.org/

Genes (45):
PSMD1, CD8A, CDK2, NPM1, GRB2, ACBD7, SNX6, ESR1, CUL3, POU2F1, UBC, HBM, APP, ALB, YWHAZ, BRCA1, H2AC12, ACTN1, EGFR, H2AC25, GSK3B, H2AC6, TRIB3, H2AJ, CUL1,
H2AC20, H2AC11, TP53, H2AC4, H2AC14, CTNNB1, STAT3, HSPA4, H2AX, YWHAQ, H2AC1, H2AC18, SQSTM1, ING2, SUMO2, VCP, SMARCA5, BAG3, H2AC7, PLS3

Gene list: Human enterovirus C104 3D
